# Diets-Jongmans Syndrome

Organism: Homo sapiens
Source: Rat Genome Database disease ontology annotations
Evidence codes: IAGP association of genotype and phenotype

An autosomal dominant disorder characterized by mild to moderately impaired intellectual development with a recognizable facial gestalt. Caused by heterozygous mutation in the KDM3B gene on chromosome 5q31. (OMIM)

Genes annotated directly (1):
- KDM3B (lysine demethylase 3B): IAGP from ClinVar; IAGP from OMIM; IAGP from ClinVar PMID:25741868; 1 more

Identifier: DOID:9005801
Synonyms: DIJOS; IDDFD; INTELLECTUAL DEVELOPMENTAL DISORDER WITH DISTINCTIVE FACIAL DYSMORPHISM; KDM3B-RELATED CONDITION
Parent terms: is a intellectual disability; is a syndrome; is a Facies
